Organism: Homo sapiens
Source: Enrichr library Elsevier Pathway Collection
Set type: genes taking part in a curated pathway
Resource: http://www.transgene.ru/disease-pathways/

Genes (22):
AKT1, BIRC2, BIRC3, CEBPB, CREB1, FOS, JUN, LTA, MAP2K3, MAP3K14, MAP3K7, MAPK14, MAPKAPK2, MAPKAPK3, NFKBIA, PDPK1, RIPK1, TNF, TNFRSF1B, TRAF1, TRAF2, TRAF3

Gene set: TNF-alpha/TNFRSF1B Signaling
